Disease: autosomal recessive intellectual developmental disorder 47
Species: Homo sapiens
Database: Rat Genome Database disease ontology annotations
Description: An autosomal recessive intellectual developmental disorder that has material basis in homozygous mutation in the FMN2 gene on chromosome 1q43.
Identifier: DOID:0081211
Synonyms: INTELLECTUAL DISABILITY, AUTOSOMAL RECESSIVE 47; Mental Retardation, Autosomal Recessive 47; MRT47
Parent terms: is a autosomal recessive intellectual developmental disorder
Evidence codes: IAGP association of genotype and phenotype

Genes annotated directly (1):
- FMN2 (formin 2): IAGP from ClinVar; IAGP from OMIM; IAGP from ClinVar PMID:25480035; 2 more
